# Melanoma

Organism: Homo sapiens
Source: Harmonizome dataset CTD Gene-Disease Associations
Set type: disease
Association: gene-disease associations by manual literature curation
Measurement: association by literature curation

A malignant neoplasm derived from cells that are capable of forming melanin, which may occur in the skin of any part of the body, in the eye, or, rarely, in the mucous membranes of the genitalia, anus, oral cavity, or other sites. It occurs mostly in adults and may originate de novo or from a pigmented nevus or malignant lentigo. Melanomas frequently metastasize widely, and the regional lymph nodes, liver, lungs, and brain are likely to be involved. The incidence of malignant skin melanomas is rising rapidly in all parts of the world. (Stedman, 25th ed; from Rook et al., Textbook of Dermatology, 4th ed, p2445). A malignant, usually aggressive tumor composed of atypical, neoplastic melanocytes. Most often, melanomas arise in the skin (cutaneous melanomas) and include the following histologic subtypes: superficial spreading melanoma, nodular melanoma, acral lentiginous melanoma, and lentigo maligna melanoma. Cutaneous melanomas may arise from acquired or congenital melanocytic or dysplastic nevi. Melanomas may also arise in other anatomic sites including the gastrointestinal system, eye, urinary tract, and reproductive system. Melanomas frequently metastasize to lymph nodes, liver, lungs, and brain. (Experimental Factor Ontology, EFO_0000756)

Genes (1211):
ZNF831 SLC17A5 HOXB13 SYT4 XRCC3 RIN1 TYR QPCT ROS1 SIPA1 GPHA2 DCC PPP6C STIP1 HOXA9 USP6NL TSPYL4 EPOR NT5DC1 ARL2 ABCB5 IFNB1 GLO1 PPP1R14B DSC1
NUS1 DNAJC15 ERCC1 FASN F2RL1 MTPAP SLC6A11 WFDC1 UGT2B10 JAKMIP2 PHGDH KLRB1 TNF HDAC2 HDAC6 CST6 CTLA4 RAP1GAP GAB2 AKR1B10 GNA11 TMEM132B NPPA REC8 RAI1
MRPL49 AURKA HS3ST5 C11orf68 TRRAP PDCD1 WDR74 PIP4K2A GPAM BATF2 PRAME INCENP CDC50B EPO DLG2 ASIP SF1 MMP8 SLC5A5 POT1 SDHD IFNG HOXD12 BRAF MAGEC1
PRDX2 FAT4 GRM3 FLT1 MAP3K9 MAP3K5 PRSS23 LXN TP53 VEGFC COL2A1 GOPC MAP2K2 MAP2K1 RAC2 RAC1 LGALS3 PTGS2 SLC39A12 EIF1AD GRIN2A GNAQ RFX6 KHDRBS2 CDKN1C
MX2 MDM2 ADAMTS20 CUBN MTAP ECHDC1 CYP1B1 DNAJC1 APEX1 RPP38 TFPI2 TNC DRAP1 EPHX3 SLC15A2 PAX4 PAX6 EPB41 CPT1C PKMYT1 CCDC63 SLC25A45 NRAS IQCH TERT
CASP8 FTO DCBLD1 SLC35G2 PCDHB8 RAX CD163L1 DDIT4L PPARG KLRK1 CLU ASF1A NPAP1 MYO7A MLLT10 IFNA2 IFNA1 IFNA5 EDA NDRG1 CLNS1A FHIP2A ATM SAC3D1 ERBB4
PTER PTEN E2F1 ZNF438 IL1RAPL1 PTPRO PTPRK ARL5B TNFRSF19 LRP1B CUL3 CDK2 SETDB1 SYK IL2 TLR4 GDF15 SLC45A2 ARNT MC1R PLCB4 CDKN2A CASP10 FASLG PTK2B
CSF2 CSF3 HIKESHI RPS3 MELTF STX17 ACER3 BZW1 VGLL2 CNNM1 CAPN1 TAS2R60 HPSE CASP3 CASP9 BCL2 BAX CDKN1A PARP1 IL6 NFKB1 RELA MAPK1 SOD2 MAPK8
CCND1 CAT FAS RB1 NFKBIA MAPK3 BCL2L1 JUN IL1B AKT1 MGMT H2AX HMOX1 SOD1 PCNA GSTP1 MMP1 DDIT3 CASP7 MYC VEGFA CDK1 PMAIP1 TNFSF10 CDKN1B
MCL1 HSPA5 XIAP ABCC1 CYCS TGFB1 GCLC BAK1 CXCL8 BIRC5 EGFR MAPK14 GSK3B HIF1A CCNB1 COL1A1 BID TNFRSF10B BIRC2 MMP9 GSR CYP3A4 VCAM1 FOS MAPK9
BBC3 ABCB1 TOP2A NQO1 BIRC3 ACTA2 CCL2 NOS2 CD44 MMP2 CASP2 BRCA1 IGF1 CCN2 HSPB1 STAT3 BAD NFE2L2 SP1 ABCC2 FGF2 NOS3 CD14 XRCC1 CCNA2
BECN1 GADD45A MT1X DNMT3B CYP1A1 COL1A2 AIFM1 CYP2E1 EGR1 CTNNB1 RAD51 IL1A G6PD XBP1 CEBPA ICAM1 ALB SERPINB2 HRAS GPX1 IER3 CEBPB IL12B PRKCD FN1
ATF3 IL10 CASP1 HSPA2 CDC25C IL4 TIMP3 IKBKB CXCR4 MAP1LC3B APAF1 ERBB2 PTK2 VIM MT2A IGFBP3 PTGS1 EGF ID2 KEAP1 CYP1A2 SERPINE1 CFLAR DDIT4 DNMT1
SRC TXNRD1 UNG EPCAM MGST1 SQSTM1 ABCG2 NR1I2 GPX3 CKB PIK3R1 EIF4EBP1 TGFBR2 LDHA XRCC5 FTL MPO S100A8 CREB1 SMAD3 CDC20 RARA THBS1 ESR1 HGF
CHEK1 VCAN SIRT1 ATF4 GUSB CASP12 GCLM BCL2L11 ODC1 SNAI1 EDN1 HSPA1A HSPA1B MAOA ADD3 PDGFRB HMGB2 CCR2 LMNB1 CCNE1 MFGE8 STAT1 CASP6 F3 RAF1
NR3C1 EIF2AK3 PHLDA2 COL4A1 GATA3 HMGCR PHLDA1 INHBA CAV1 PRKCA FHL2 CXCL1 SLC30A1 LEP DUSP1 BUB1 TPD52L1 ID1 SPP1 CTSL SLC7A5 IRS1 ALAD POU5F1 PTX3
PLD1 TXNIP TH CDH1 HSP90AA1 GSTM1 FADD IGFBP5 BDNF SPARC S100A9 BMP7 APP ME1 ABCC3 DIABLO CDK6 RPS6 XRCC6 NEDD9 GSTA4 HDAC1 XDH CALR SNCA
BNIP3 NME1 EMP1 MAP3K1 KDR TGFB1I1 CLDN7 SPHK1 TOP1 ITGB1 MTOR LGALS1 UBE2C GPX2 REV3L ERBB3 SKP2 TXN TNFRSF1A DKK1 JAK2 TIMP1 RBM17 DUSP6 SOCS1
KIT FTH1 IGF1R MAP3K8 NGF TAGLN SLC16A1 SERPINH1 ADAM19 PGD CD38 SRXN1 MT3 BMI1 FRMD4A BMP4 ITGAV WNT5A CCNB2 CCND3 CXCL10 JAK1 BRCA2 CXCL12 SERPINB5
ALDH2 IL1R1 RRM2B PPP1R15A CHEK2 NUDT4 CCL5 PLAU GFAP ALOX5AP GJA1 GLS CXCL5 DHRS3 SOCS3 GHR GATA4 FUBP1 SGK1 HSPA9 MPZL2 MMP13 PCK1 SREBF1 SMAD2
TFAP2C CSE1L AKR1B1 KLF4 GSN EIF2A WAS PAWR COL5A2 DKK3 TCF3 CXCL2 PKM LDLR SMAD7 PLOD3 SEMA3C PDGFRA B2M GSTM2 ANXA2 NRP1 PRDX6 NAMPT NFKBIB
STC2 FYN HSPA6 ATR CYBA BORA C3 DPYD AKT2 CAPN2 EIF4E TMT1A GDF10 INHBB CDK4 ATF6 CDH2 AXL ZFP36L1 TWIST1 E2F3 MKI67 SLC2A1 UCP2 TLR2
H1-2 NCAM1 CXCL14 S1PR1 SLC7A11 AURKB CTSD STRN SPSB1 MBD2 F2R NRG1 RPS6KB1 FOSL1 HSPA1L PML SCD DUSP2 MYLK SAT1 COL6A3 KRT8 AKR1C1 GRN KLF10
ATF5 AGR2 KAT2B TOP2B ERN1 SOD3 FABP7 BIK CENPA EFEMP2 MAP2K6 LTF COL3A1 REL LEF1 DCN MOK EDNRB OSBPL10 INSIG1 SLC2A4 SLC3A2 PALLD MIR34A RET
MCM5 AR LAMC2 GADD45G TJP1 ACO2 LAMC1 BGN TYMS FEN1 RARB PDGFA HSP90B1 H2BC5 FBXO9 SERTAD4 NR4A1 ZEB1 LOXL2 RAMP1 VLDLR MTHFD2 CD40LG TNFRSF10A PLK1
ZFP36L2 IVNS1ABP HLCS HSPD1 RXRA KCNH2 PPIF KIF15 RPS6KA1 IFITM1 TIA1 GOLGA4 PPARGC1A PIR RBP4 KIF23 IL12A MAFF HSPH1 FBN1 MAD2L1 SFN QKI RGS2 PLA2G4A
TNFAIP3 TNFSF11 CTSB GLRX NFATC1 ACKR3 ELF3 LIF HES1 HMGCS1 PRKCB PRKDC IFIT1 FOXO1 NR2F1 RBBP4 KIFAP3 HSPB8 EFNA1 MET EEF1G LMCD1 PRKAA2 KCNA5 ARRDC2
ARG2 NOX4 ADM BCL6 ITGB5 ERCC4 TRAF1 CYBB CD52 RPA1 RABGAP1L MCM2 PTPRG MSMO1 APC RAD50 CHUK CRABP2 DFFA TIMP2 PLAGL1 HSPA8 MMP3 PLA2G2A NTF3
KLF5 MMP7 SOX9 SNX10 PLCE1 ARHGEF7 CYC1 GADD45B HMGA2 TSC2 EFNB2 AKR1C3 MLH1 NDC80 CD9 BCL2L12 CD36 CKS1B MAPKAPK2 RECK STX3 POSTN NFE2L1 LTBP1 IGFBP4
TMPO MFAP2 PTPRA DVL1 NAIP IL18 PLAT STAT6 MAP2K4 DUSP10 IL7R ABL1 GAS6 HMGB1 IGF2 EZR RGL1 CCL3 PLEKHA5 TSPAN5 CD86 KLK3 AQP3 TFAP2A FUT8
RHOU CD4 RUNX3 GLI1 DLGAP5 KDELR3 ITPR3 IL24 MAPK10 ALDH1A3 MUC1 TRIM22 RFTN1 GSTO1 DNMT3A HADH MIR214 DEF6 RPL6 PMP22 TGFB2 STK11 FZD7 SOX18 TBL1XR1
DHFR SLC2A2 NDUFA13 LTBP2 KDM4B UCHL1 SLC22A3 PRKAA1 MYD88 MSH2 EGR2 IRF1 KLHL24 PDX1 GRK5 CCL7 DNAJB4 ITGB3 WNT3 RBM19 TCF7 TIMM23 RFC5 DKC1 EDNRA
CREBBP AREG BUB1B FABP5 PIM1 CRYAB JUND OLR1 SDC2 EZH2 LAMB1 FSTL1 RBPMS FLRT2 FOXJ1 DUSP3 RASA2 PNPT1 HSPA12A CCND2 NBN ENDOG CEBPD CYP26A1 MEF2C
AKAP12 CKM MFN1 ESR2 TP53INP1 SLC31A1 LCN2 ETS1 MCM7 CLDN4 ENC1 BTG2 MAPT GSTM3 MRPL33 RPA3 BAMBI NRIP1 LBP S100A4 S100A6 LPL PRKCE GSTA1 HNF4A
ITGA6 TMSB4X FOXA1 FSHB PITPNC1 ARL4C H2BC4 GAD1 CFD KRT6A COL18A1 CHAT ACAT2 FKBP4 HSD11B2 LHB PGR DYNLL1 CDH11 IER5 ZBTB16 SST SERPINB1 FANCC XPO1
ANK2 ABCA5 TNFRSF1B ALDOA TBC1D12 MECOM MARVELD3 CTSH IGFBP7 ANKRD1 MELK SOX17 ID3 TUBA4A TCF4 SIDT2 ASTN2 USP36 JUNB CFTR ARHGAP29 CITED2 ELK1 MACF1 GPR137B
UGT1A8 LHFPL6 PTPRE S1PR3 CCR5 ITPR1 ITGA4 LAMB3 ANXA5 TRAF2 NTRK1 ACACA GAPDH RELB FBP1 GAL DLD TDG CUX1 XAF1 MEX3B DET1 BBS2 CLDN23 SRGAP2
TMEM47 PRDX1 GGT1 PROCR CKAP2 TRADD TUBB FBLN1 SLC16A3 PAICS SRM APOE HERPUD1 PECAM1 HSPE1 FKBP1B ZYX SFRP2 MT1E TFDP1 SNAI2 POLA1 AKAP9 GATA2 ZNF827
ITGAM PTTG1 MME C1S CD151 NRTN FAM107B KRT5 GCH1 SLC2A3 CD68 ABCC5 MIR10A MBD5 PTCH1 CYP26B1 MALAT1 OSMR CASP4 GLB1 PKP2 GAS7 NTN4 EFNB3 IL11
GPNMB CDC25A TFRC GEM LCK CD69 S100P C1QA BCL2A1 MAP4 NANOG IL10RB DAXX RPS6KA2 THBD GSTT2 IRS2 LDHB SOCS2 HNRNPC FOXO4 ABCB11 MT1A ALOX5 TMEM125
CLDN1 NBL1 RGCC ADAM9 LRRFIP1 KCNQ2 NFAT5 VDR TRPV1 ADRB2 EEF1A1 NUSAP1 BCL3 MGST2 ZIC1 GART FBLN2 RPL27A TRAP1 ARF1 RANBP1 DLC1 HSDL2 CAMK2A NCF2
KLF6 NCF1 COL6A1 HMOX2 MYBL2 SLPI PDK1 CDKN2C NUPR1 PINK1 LGALS8 DDX23 EIF4G2 HBS1L HLA-F AOPEP FCHSD2 SGCB LARP6 RERG PPM1G ATP7A CEBPG PLOD2 GAP43
CXCL9 DSP MXI1 TSC1 ZEB2 ST3GAL1 ENO1 CSF1R KCNMA1 LIG1 MMP10 TUBB6 TFF1 RCAN1 CYP2C9 PLAUR PIK3CA TNFSF14 MLPH RFC1 PHF11 HBEGF SHC1 CCR1 CEACAM1
TRIB3 MKNK2 GSK3A IFI27 ACHE MASP1 STK39 TPI1 PRDM16 GOLGA8B KRAS VAT1L FHL1 IFIT3 ATP2B1 TTK SLC11A2 DCT RGS1 IFI30 ELL2 CSNK2A2 ARHGDIB RASSF2 FGF1
ATP2A2 SLC22A5 ALCAM ACTB CD40 KLF9 CDC25B UGT1A3 OPTN STOM STAT5B DDB2 ATF1 KCNJ2 GPT AQP4 RASSF1 GLUL MIR29C RGS17 AP1S2 PBX2 STK17A COX7A2 FOXD1
IGFBP2 PLK2 AZIN1 TRIM2 FZD2 SRGN TNFRSF11B ITGA5 TAP1 NES UGT1A10 NMI SRI TP53I3 WFDC2 HNRNPH1 RAMP2 KPNB1 TP73 PPM1D PGRMC1 STAT2 FABP4 BTG1 UBR1
POLR1C CDK10 BHLHE40 SIRT4 WT1 FOLR1 SLC1A2 RBL2 KRT18 CYP19A1 SULT1A1 IL5 G0S2 TRAF6 TSC22D3 EIF4A2 SORL1 KIF3A KLF2 TRIM28 SFPQ GTF2I MAP3K4 DRAM1 EPS8L2
ATF2 PRL DST VHL ERCC5 GFRA1 PIGA TPT1 KLHL12 E2F5 PTPN13 LGR5 TDRD7 FCGR2B ERRFI1 MSH6 PTGR1 USP18 SIK1 BCAR1 LAMA5 RAB31 CTSS VWF UBC
CP FOXD2 OLFML3 CDC27 CALD1 SPINT2 G2E3 ASPH PSMC2 PDLIM5 RHOBTB3

Link: http://ctdbase.org/detail.go?type=disease&acc=MESH:D008545
